# purine nucleotide metabolic process

Organism: Candidozyma auris
Source: Gene Ontology annotations
Aspect: biological process
Evidence codes: IEA electronic annotation

The chemical reactions and pathways involving a purine nucleotide, a compound consisting of nucleoside (a purine base linked to a deoxyribose or ribose sugar) esterified with a phosphate group at either the 3' or 5'-hydroxyl group of the sugar.

Genes annotated directly (2):
- B9J08_002495: acts upstream of or within, IEA
- CJI97_002039: acts upstream of or within, IEA

Further genes annotated to more specific terms (83):
CJI97_001708, B9J08_002039, CJI97_001704, PDE1, CJI97_004071, CJI97_003218, B9J08_003860, CJI97_005012, CJI97_003881, CJI97_005403, CJI97_004329, B9J08_004225, CJI97_003210, B9J08_001991, CJI97_002316, CJI97_001356, CJI97_002363, B9J08_002125, CJI97_001894, B9J08_001975, B9J08_005134, CJI97_003705, B9J08_003809, B9J08_000800, B9J08_003371,
CJI97_004704, CJI97_000818, CJI97_003065, CJI97_002911, CJI97_000188, CJI97_000809, B9J08_002554, CJI97_003582, CJI97_004438, B9J08_000020, B9J08_001875, B9J08_003664, CJI97_004290, CJI97_004648, CJI97_003857, CJI97_005432, CJI97_003938, B9J08_001893, CJI97_004018, B9J08_001606, CJI97_003739, CJI97_005321, B9J08_003508, B9J08_002350, CJI97_000080,
B9J08_002994, CJI97_002826, CJI97_002182, CJI97_005218, CJI97_000834, CJI97_000801, CJI97_004351, CJI97_000274, CJI97_003446, B9J08_003632, B9J08_003728, CJI97_000027, CJI97_003821, B9J08_000273, B9J08_004748, CJI97_004371, B9J08_004289, B9J08_003951, B9J08_001850, CJI97_002094, CJI97_005310, B9J08_001701, B9J08_000816, CJI97_000275, CJI97_002554,
CJI97_005609, B9J08_000186, B9J08_001602, CJI97_002511, CJI97_002521, CJI97_002160, B9J08_000075, CJI97_000827

Identifier: GO:0006163
Synonyms: purine nucleotide metabolism
Parent terms: is a nucleotide metabolic process; is a purine-containing compound metabolic process
Child terms with annotated genes: purine nucleotide biosynthetic process (49); purine nucleotide catabolic process (18); NADP+ metabolic process (12); purine ribonucleotide metabolic process (56); NAD+ metabolic process (13); cyclic purine nucleotide metabolic process (2)
